Gene list: PMC3174190__F2
Species: Homo sapiens
Database: Harmonizome dataset PFOCR Pathway Figure Associations 2023
Description: Autism-Associated Gene Expression in Peripheral Leucocytes Commonly Observed between Subjects with Autism and Healthy Women Having Autistic Children (Pathway Figure Optical Character Recognition, )
Study: PMC3174190
Link: https://pfocr.wikipathways.org/figures/PMC3174190__F2.html
Set type: pathway

Genes (12):
SART3 RPL41 RPL3 TP53 MAGOH SUB1 MAGEA4 EEF1E1 KLRC3 DGKA CNBP RPS17
